# S-(Formylmethyl)glutathione

Organism: Homo sapiens
Source: Harmonizome dataset MW Enzyme Metabolite Associations
Set type: metabolite
Association: protein-metabolite associations from low-throughput or high-throughput metabolomics studies
Measurement: association by data aggregation

A peptide that has formula C12H19N3O7S. (Chemical Entities of Biological Interest Ontology, CHEBI_34962)

Genes (20):
GSTA1 GSTA2 GSTA3 GSTA4 GSTA5 GSTM1 GSTM2 GSTM3 GSTM4 GSTM5 GSTO1 GSTO2 GSTP1 GSTT1 GSTT2 GSTT2B HPGDS MGST1 MGST2 MGST3

Link: https://www.kegg.jp/entry/C14871
